Disease: Dental Pulp Exposure
Species: Homo sapiens
Database: DisGeNET, all sources
UMLS: C0011406
Class: Disease or Syndrome

Score 0.1 to 0.3 (6):
- HCN2 (hyperpolarization activated cyclic nucleotide gated potassium and sodium channel 2)
- CD86 (CD86 molecule)
- S100B (S100 calcium binding protein B)
- OPTN (optineurin)
- HCN3 (hyperpolarization activated cyclic nucleotide gated potassium channel 3)
- HCN1 (hyperpolarization activated cyclic nucleotide gated potassium channel 1)

Score below 0.1, mostly text-mined (1):
- BMP2 (bone morphogenetic protein 2)
